# Loeys-Dietz syndrome 2

Organism: Homo sapiens
Source: GenCC gene-disease validity submissions

Genes (2):
- TGFBR1 (transforming growth factor beta receptor 1): supportive (autosomal dominant, Orphanet) PMID:16799921 PMID:18781618
- TGFBR2 (transforming growth factor beta receptor 2): definitive (autosomal dominant, ClinGen) PMID:8541216 PMID:12975342; strong (autosomal dominant, Genomics England PanelApp); strong (autosomal dominant, Labcorp Genetics (formerly Invitae)) PMID:15235604 PMID:15731757; definitive (autosomal dominant, G2P)

Identifier: MONDO:0012427
